Organism: Homo sapiens
Source: Harmonizome dataset HMDB Metabolites of Enzymes
Set type: metabolite
Association: protein-metabolite associations by manual literature curation
Measurement: association by literature curation

Genes (34):
- P4HB (prolyl 4-hydroxylase subunit beta)
- MOGAT1 (monoacylglycerol O-acyltransferase 1)
- CPT1A (carnitine palmitoyltransferase 1A)
- MTTP (microsomal triglyceride transfer protein)
- APOA5 (apolipoprotein A5)
- LIPF (lipase F, gastric type)
- LIPC (lipase C, hepatic type)
- MOGAT3 (monoacylglycerol O-acyltransferase 3)
- LPL (lipoprotein lipase)
- APOE (apolipoprotein E)
- APOA1 (apolipoprotein A1)
- LIPG (lipase G, endothelial type)
- CEL (carboxyl ester lipase)
- CD36 (CD36 molecule (CD36 blood group))
- CPT1B (carnitine palmitoyltransferase 1B)
- PNLIP (pancreatic lipase)
- LIPA (lipase A, lysosomal acid type)
- APOA4 (apolipoprotein A4)
- APOB (apolipoprotein B)
- SLC27A1 (solute carrier family 27 member 1)
- PNLIPRP2 (pancreatic lipase related protein 2 (gene/pseudogene))
- MGLL (monoglyceride lipase)
- DGAT2 (diacylglycerol O-acyltransferase 2)
- MOGAT2 (monoacylglycerol O-acyltransferase 2)
- APOC3 (apolipoprotein C3)
- PNPLA4 (patatin like domain 4, phospholipase and triacylglycerol lipase)
- CETP (cholesteryl ester transfer protein)
- PLB1 (phospholipase B1)
- DGAT1 (diacylglycerol O-acyltransferase 1)
- CPT2 (carnitine palmitoyltransferase 2)
- PNPLA3 (patatin like domain 3, 1-acylglycerol-3-phosphate O-acyltransferase)
- LIPE (lipase E, hormone sensitive type)
- CES1 (carboxylesterase 1)
- PNLIPRP1 (pancreatic lipase related protein 1)

Gene list: TG(22:2(13Z,16Z)/20:5(5Z,8Z,11Z,14Z,17Z)/18:4(6Z,9Z,12Z,15Z))
Link: http://www.hmdb.ca/metabolites/HMDB54605
